Organism: Homo sapiens
Source: Harmonizome dataset GO Biological Process Annotations 2023
Set type: biological process
Association: gene-biological process associations from curated gene annotations
Measurement: association by literature curation

Genes (42):
ARHGEF19, CCDC88C, CDC42, CELSR1, CELSR2, CELSR3, DAAM1, DVL1, DVL2, DVL3, FRZB, FZD1, FZD10, FZD2, FZD3, FZD4, FZD5, FZD6, FZD7, FZD8, FZD9, GPI, PRICKLE1, PRICKLE2, RAC1,
RHOA, RYK, SFRP1, SFRP2, SFRP4, SFRP5, SMURF1, SMURF2, TIAM1, TMEM67, VANGL1, VANGL2, WNT11, WNT4, WNT5A, WNT7A, WNT9B

Gene set: non-canonical Wnt signaling pathway
The series of molecular signals initiated by binding of a Wnt protein to a frizzled family receptor on the surface of the target cell, followed by propagation of the signal via effectors other than beta-catenin. (Gene Ontology, GO_0035567)
Link: http://amigo.geneontology.org/amigo/term/GO_0035567
